RIBOFLAVIN
Homo sapiens, Harmonizome dataset DGIdb Drug Targets 2026

D-Ribitol in which the hydroxy group at position 5 is substituted by a 7,8-dimethyl-2,4-dioxo-3,4-dihydrobenzo[g]pteridin-10(2H)-yl moiety. It is a nutritional factor found in milk, eggs, malted barley, liver, kidney, heart, and leafy vegetables, but the richest natural source is yeast. The free form occurs only in the retina of the eye, in whey, and in urine; its principal forms in tissues and cells are as flavin mononucleotide and flavin-adenine dinucleotide. (Chemical Entities of Biological Interest Ontology, CHEBI_17015)

Link: https://dgidb.org/results?searchType=drug&searchTerms=RIBOFLAVIN
Set type: drug
Association: protein-drug associations by data aggregation and curation
Measurement: association by data aggregation

Genes (5):
- BRCA1 (BRCA1 DNA repair associated)
- USP1 (ubiquitin specific peptidase 1)
- HSD17B10 (hydroxysteroid 17-beta dehydrogenase 10)
- CYP1A2 (cytochrome P450 family 1 subfamily A member 2)
- EHMT2 (euchromatic histone lysine methyltransferase 2)
